Organism: Homo sapiens
Source: Harmonizome dataset DisGeNET Gene-Disease Associations
Set type: disease
Association: gene-disease associations curated from genetic association studies
Measurement: genetic association by data aggregation from genome-wide association and other genetic association studies

Genes (175):
ACVRL1, AKT1, ALB, ALK, ANGPT1, ARHGEF7, ASCC1, ATM, B2M, BCL10, BCL2, BCL3, BCL6, BMI1, CADM1, CASP8, CAV1, CCNA2, CCND1, CCR4, CD14, CD1D, CD226, CD274, CD28,
CD37, CD40, CD44, CD52, CD58, CD68, CD79A, CD86, CDK6, CDK7, CDKN1B, CDKN2A, CDKN2B, CHEK1, CHP1, CLEC10A, COL18A1, CSF2, CXCL13, CXCR3, CXCR5, CYP3A4, DCTN3, DDIT3, DLL1,
DNMT3A, DOK2, DUSP22, DYNC1H1, EGR1, ERBB4, ETV6, EZH2, FER, FGFR3, FKBP4, FOXP1, FYN, GATA3, GEM, GLIS2, GRAP2, GZMB, HAVCR2, HDAC1, HDAC2, HDAC9, HDC, HNF1A, HPR,
ID2, IDH1, IDH2, IFNG, IGH, IL13, IL2, IL2RB, IL2RG, IL4, IL6, IRF4, ISCU, ITK, JAK3, KRT20, LAG3, LBH, LEF1, LGALS1, LTA, MCL1, MME, MS4A1, MTAP,
MUM1, MYC, MYO1F, NAPRT, NAPSA, NCAM1, NECTIN2, NFKB1, NOS1, NOS2, NOTCH1, NRAS, PAX5, PDGFRA, PDLIM7, PHB2, PIK3CA, PIK3CB, PIK3CD, PIK3CG, PIM1, PNP, POLK, PRKCB, PSMB6,
PTK2B, PTPN2, PTPN6, RARA, RC3H1, RHOA, RHOJ, RHOV, RPL18A, RTEL1, S100A7, SCT, SKAP1, SLPI, SMARCB1, SMTNL1, SMUG1, SOAT1, STAT3, STAT5A, STAT5B, STK10, STX11, SYK, TAP2,
TBX21, TCF7, TCL1A, TCL1B, TCOF1, TEK, TERT, TET2, TFPI, TIA1, TLR4, TM7SF2, TMOD1, TNF, TNFRSF8, TNFSF10, TP53, TP63, TRA, TRB, TSPYL2, VAV1, VEGFA, YY1, ZAP70

Set: Peripheral T-Cell Lymphoma
A mature T-cell and NK-cell lymphoma includes a group of T-cell lymphomas that develop away from the thymus. (Human Disease Ontology, DOID_0050749)
Link: https://www.disgenet.org/browser/0/1/0/C0079774
